Relations of Homo sapiens PRPS1L1 in MSigDB transcription factor motif sets, through Pathway Commons

PRPS1L1 has its expression controlled by CEBPA; FOXD1; POU6F1; TEF.